Organism: Rattus norvegicus
Source: Gene Ontology annotations
Aspect: molecular function
Evidence codes: IBA biological aspect of ancestor; IPI physical interaction

Genes annotated directly (3):
- Syt1 (synaptotagmin 1): enables, IPI with Stx3 PMID:10397765
- Syt4 (synaptotagmin 4): enables, IPI with Stx3 PMID:10397765
- Stxbp2 (syntaxin binding protein 2): enables, IBA

GO term: syntaxin-3 binding
Binding to a syntaxin-3 SNAP receptor.
Identifier: GO:0030348
Parent terms: is a syntaxin binding
